Descending Vasa Recta Endothelial Cell, kidney
Homo sapiens, Human Reference Atlas ASCT+B tables

Located in: Descending Vasa Recta; Endothelium (non glomerular)
Organ: kidney
References: PMID:31249312, PMCID:PMC6597610; https://doi.org/10.1038/s41467-019-10861-2; https://doi.org/10.1101/2021.07.28.454201; https://doi.org/10.1038/s41467-019-12872-5

Gene markers (6):
- ADAMTS6 (ADAM metallopeptidase with thrombospondin type 1 motif 6)
- MCTP1 (multiple C2 and transmembrane domain containing 1)
- PALMD (palmdelphin)
- SERPINE2 (serpin family E member 2)
- SLC14A1 (solute carrier family 14 member 1 (Kidd blood group))
- TM4SF1 (transmembrane 4 L six family member 1)

Protein markers (2):
UMOD, PECAM1
